Organism: Caenorhabditis elegans
Source: WormBase phenotype annotations
Further genes annotated only to more specific terms: 358

Genes whose perturbation gives this phenotype (23):
- ric-7 (CRAL-TRIO domain-containing protein;DUF1336 domain-containing protein;uncharacterized protein): (allele) WBPaper00045008
- unc-70 (Spectrin beta chain): (allele) WBPaper00044891; (allele) WB:WBVar00089994
- png-1 (Peptide-N(4)-(N-acetyl-beta-glucosaminyl)asparagine amidase): (allele) WBPaper00035880
- swip-10 (Metallo-beta-lactamase domain-containing protein 1): (allele) WBPaper00053894
- mec-12 (Detyrosinated tubulin alpha-3 chain): (allele) WBPaper00035070
- mec-15 (F-box/WD repeat-containing protein mec-15): (allele) WBPaper00035070
- mnm-2 (Zinc finger protein mnm-2): (RNAi) WBPaper00031067
- kcc-3 (Amino acid permease;Potassium/chloride cotransporter 3): (allele) WBPaper00049423; (RNAi) WBPaper00049423
- Y53H1C.12: (allele) WBPaper00035880
- gbb-1 (G-protein coupled receptors family 3 profile domain-containing protein;Gamma-aminobutyric acid type B receptor subunit 1): (allele) WBPaper00055157
- pad-2 (GDP-fucose protein O-fucosyltransferase 2): (RNAi) WBPaper00024260
- mec-7 (Tubulin beta-1 chain): (allele) WBPaper00000502; (allele) WBPaper00035070
- gex-3 (Membrane-associated protein gex-3): (allele) WBPaper00032090
- plr-1 (putative E3 ubiquitin-protein ligase plr-1): (allele) WBPaper00044679
- F58E10.8: (allele) WBPaper00045008
- droe-4 (dietary restriction over expressed): (allele) WBPaper00045008
- rho-1 (Ras-like GTP-binding protein rhoA): (RNAi) WBPaper00004959
- end-1 (GATA-type domain-containing protein): (allele) WBPaper00045008
- ctbp-1 (C-terminal-binding protein 1): (allele) WBPaper00062453
- sax-7 (Fibronectin type-III domain-containing protein;Neuroglian): (allele) WBPaper00031092
- unc-30 (Homeobox domain-containing protein;Homeobox protein unc-30): (allele) WB:WBVar00143025
- syd-1 (Rho GTPase-activating protein syd-1): (allele) WBPaper00005543
- mig-2 (Ras-related C3 botulinum toxin substrate 1;Signal recognition particle protein): (allele) WBPaper00032090

Phenotype: neuron morphology variant
Animals display variations in the structure or organization of components of the neuronal cell internal to the cell itself or in relation to the cellular environment compared to control. A neuron is a major cell type of nervous tissue specialized for transmission of information in the form of patterns of impulses.
Identifier: WBPhenotype:0000905
Parent terms: is a nervous system morphology variant; is a cell type morphology variant
Child terms with annotated genes: neuron degeneration (28); motor neuron morphology variant (29); neurite morphology variant (262); ciliated neuron morphology variant (58); touch receptor cell morphology variant (12); multipolar neuron (1)
